C17orf80
Homo sapiens, miEAA, NPInter mature

microRNAs (2):
hsa-miR-125a-3p, hsa-miR-125b-5p
